# diadenosine pentaphosphate catabolic process

Organism: Schizosaccharomyces pombe
Source: Gene Ontology annotations
Aspect: biological process
Evidence codes: IDA direct assay

The chemical reactions and pathways resulting in the breakdown of diadenosine pentaphosphate.

Genes annotated directly (1):
- aps1 (diadenosine 5',5'''-p1,p6-hexaphosphate hydrolase Aps1): involved in, IDA PMID:10090752

Identifier: GO:1901907
Synonyms: diadenosine pentaphosphate catabolism; diadenosyl pentaphosphate breakdown; diadenosyl pentaphosphate catabolic process; diadenosyl pentaphosphate catabolism; diadenosyl pentaphosphate degradation
Parent terms: is a diadenosine polyphosphate catabolic process
